Disease: neuronal ceroid lipofuscinosis 10
Species: Caenorhabditis elegans
Database: Alliance of Genome Resources disease annotations
Description: A neuronal ceroid lipofuscinosis that has material basis in homozygous or compound heterozygous mutation in the CTSD gene on chromosome 11p15.
Identifier: DOID:0110725
Synonyms: cathepsin D deficiency; Ceroid Lipofuscinosis, Neuronal, Cathepsin D-Deficient; CLN10; congenital neuronal ceroid lipofuscinosis; CTSD-RELATED DISORDER; neuronal ceroid lipofuscinosis due to cathepsin D deficiency
Parent terms: is a autosomal recessive disease; is a neuronal ceroid lipofuscinosis
Evidence codes: IEA electronic annotation

Associated genes (1):
- asp-4 (Aspartic protease 4): implicated via orthology, IEA based on CTSD (Hsa), Ctsd (Mmu)
